Organism: Homo sapiens
Source: Enrichr library PFOCR Pathways 2023
Set type: genes read from a pathway figure of a published paper
Resource: https://pfocr.wikipathways.org/

Genes (9):
CCL12, CCL2, CCR2, CDC42, CXCL1, CXCR2, MMP9, RAC1, STAT3

Gene set: PMC5976231 F5
Study: PMC5976231
